Organism: Candida parapsilosis CDC317
Source: Gene Ontology annotations
Aspect: molecular function
Evidence codes: IEA electronic annotation

Genes annotated directly (2):
- CPAR2_100420 (polyphosphatase): enables, IEA
- CPAR2_104890 (exopolyphosphatase): enables, IEA

Further genes annotated to more specific terms (127):
- CCT3 (chaperonin-containing T-complex subunit)
- SMC6 (DNA repair protein)
- YME1 (i-AAA protease)
- CPAR2_501100 (uncharacterized protein)
- CPAR2_102250 (uncharacterized protein)
- CPAR2_300400 (5'-(N(7)-methyl 5'-triphosphoguanosine)-(mRNA) diphosphatase)
- ROA1 (Roa1p)
- CDR1
- CCC2 (Cu(2+)-transporting P-type ATPase)
- CCT6 (chaperonin-containing T-complex subunit)
- CRP1 (Crp1p)
- SRP54 (RNA-binding signal recognition particle subunit)
- CDC47 (DNA replication licensing factor MCM7)
- CPAR2_801930 (uncharacterized protein)
- HAM1 (nucleoside triphosphate pyrophosphohydrolase)
- CPAR2_108630 (ssDNA-dependent ATPase)
- CPAR2_101460 (uncharacterized protein)
- TCP1 (chaperonin-containing T-complex alpha subunit)
- CPAR2_407110 (uncharacterized protein)
- CPAR2_802060 (uncharacterized protein)
- SRP101 (Signal recognition particle receptor subunit alpha)
- CPAR2_500770 (uncharacterized protein)
- PMC1 (calcium-transporting ATPase)
- CCT7 (chaperonin-containing T-complex subunit)
- YOR1 (ATP-binding cassette transporter)
- RAD57 (putative DNA-dependent ATPase)
- TEF2 (translation elongation factor EF-1 alpha)
- RIX7 (putative AAA family ATPase)
- CPAR2_105400 (putative aminophospholipid-translocating P4-type ATPase)
- YCG1 (condensin subunit)
- SUP35 (translation termination factor GTPase eRF3)
- CPAR2_400300 (chaperonin-containing T-complex subunit)
- DCP2 (decapping enzyme complex catalytic subunit)
- BRN1 (condensin subunit)
- RPT1 (proteasome regulatory particle base subunit)
- CPAR2_206320 (putative acid anhydride hydrolase)
- MCM6 (MCM DNA helicase complex subunit)
- RPT4 (proteasome regulatory particle base subunit)
- CCT8 (chaperonin-containing T-complex subunit)
- MTG2 (putative GTPase)
- CPAR2_208840 (ATP-dependent 5'-3' DNA helicase)
- BMS1 (GTPase)
- RPT5 (proteasome regulatory particle base subunit)
- TFP1 (H(+)-transporting V1 sector ATPase subunit A)
- CPAR2_205140 (bifunctional AAA family ATPase chaperone/translocase)
- CPAR2_205610 (ATP-binding cassette bilirubin transporter)
- CTF18 (Ctf18p)
- CPAR2_401910 (apyrase)
- CPAR2_300720 (uncharacterized protein)
- CPAR2_503260 (uncharacterized protein)
- RAS2 (Ras2p)
- CPAR2_801020 (DEAH-box RNA helicase)
- GDA1 (guanosine diphosphatase)
- CPAR2_205440 (uncharacterized protein)
- CAF16 (putative ATP-binding cassette family ATPase)
- SPF1 (ion-transporting P-type ATPase)
- YTA6 (putative AAA family ATPase)
- YCS4 (condensin subunit)
- PXA2 (ATP-binding cassette long-chain fatty acid transporter)
- MDL2 (Mdl2p)
- RHB1 (putative GTPase)
- CPAR2_403840 (aminophospholipid-translocating P4-type ATPase)
- HST6 (ATP-binding cassette alpha-factor transporter)
- CDR1B
- PIM1 (ATP-dependent Lon protease)
- RVB2 (RuvB family ATP-dependent DNA helicase reptin)
- CCT2 (chaperonin-containing T-complex subunit)
- GCD11 (translation initiation factor eIF2 subunit gamma)
- HRT2 (putative methyltransferase)
- CPAR2_703390 (uncharacterized protein)
- CPAR2_213010 (uncharacterized protein)
- RAD51 (recombinase)
- CPAR2_303950 (aminophospholipid-translocating P4-type ATPase)
- PMR1 (Ca(2+)/Mn(2+)-transporting P-type ATPase)
- SMC1 (cohesin subunit)
- PR26 (proteasome regulatory particle base subunit)
- CPAR2_207430 (uncharacterized protein)
- MDR1
- RLI1 (Fe-S cluster-binding ribosome biosynthesis protein)
- CPAR2_102700 (uncharacterized protein)
- CDC54 (MCM DNA helicase complex subunit)
- DRG1 (GTP-binding protein)
- SNQ2 (ATP-binding cassette transporter)
- RFC1 (replication factor C subunit 1)
- CPAR2_700030 (pleiotropic drug resistance family ABC transporter)
- AFG1 (Afg1p)
- PXA1 (ATP-binding cassette long-chain fatty acid transporter)
- YCF1 (ATP-binding cassette glutathione S-conjugate transporter)
- CPAR2_501310 (RuvB family ATP-dependent DNA helicase pontin)
- YPT53 (Rab family GTPase)
- ORC4 (origin recognition complex subunit 4)
- RFC5 (replication factor C subunit 5)
- TEF1 (translation elongation factor EF-1 alpha)
- MLT1 (Mlt1p)
- CPAR2_603800 (pleiotropic drug resistance family ABC transporter)
- RFC4 (replication factor C subunit 4)
- MLH3 (mismatch repair protein)
- RFC2 (replication factor C subunit 2)
- ARF3 (Arf3p)
- MODF (Modfp)
- CPAR2_703280 (nucleotide diphosphatase)
- CPAR2_600730 (pleiotropic drug resistance family ABC transporter)
- CCT5 (chaperonin-containing T-complex subunit)
- DLH1 (recombinase)
- CPAR2_500780 (uncharacterized protein)
- PMA1 (H(+)-exporting P2-type ATPase)
- YPT7 (Ypt7p)
- ADP1 (putative ATP-dependent permease)
- RPT6 (proteasome regulatory particle base subunit)
- CPAR2_808970 (aminophospholipid-translocating P4-type ATPase)
- DYN1 (dynein heavy chain)
- CPAR2_405280 (pleiotropic drug resistance family ABC transporter)
- HNT2 (bis(5'-adenosyl)-triphosphatase)
- ENA2 (Na(+)-exporting P-type ATPase)
- CPAR2_801870 (uncharacterized protein)
- GCN20 (putative AAA family ATPase)
- CPAR2_103160 (uncharacterized protein)
- AFL1 (inositol polyphosphate kinase)
- KIP2 (Kip2p)
- ELF1 (Elf1p)
- CPAR2_106360 (Arf family GTPase)
- CDR3 (Cdr3p)
- CPAR2_601340 (putative GTPase)
- MEF2 (Mef2p)
- ATM1 (ATP-binding cassette Fe/S cluster precursor transporter)
- PIF1 (DNA helicase)
- CPAR2_600020 (uncharacterized protein)

GO term: pyrophosphatase activity
Catalysis of the hydrolysis of a pyrophosphate bond (diphosphate bond) between two phosphate groups.
Identifier: GO:0016462
Parent terms: is a hydrolase activity, acting on acid anhydrides, in phosphorus-containing anhydrides
Child terms with annotated genes: exopolyphosphatase activity (1); inorganic diphosphate phosphatase activity (2); diphosphoinositol-polyphosphate diphosphatase activity (2); bis(5'-nucleosyl)-tetraphosphatase activity (1); nucleoside diphosphate phosphatase activity (2); ribonucleoside triphosphate phosphatase activity (119); DNA 5'-adenosine monophosphate hydrolase activity (1); nucleoside triphosphate diphosphatase activity (2); bis(5'-adenosyl)-triphosphatase activity (1); DNA-3'-diphospho-5'-guanosine diphosphatase activity (1); 5'-(N(7)-methyl 5'-triphosphoguanosine)-[mRNA] diphosphatase activity (1); 5'-(N(7)-methylguanosine 5'-triphospho)-[mRNA] hydrolase activity (1)
